Stem cell, Undefined, Melanoma
Homo sapiens, CellMarker 2.0

Cell Ontology: CL:0000034
Papers: Enriching and characterizing cancer stem cell sub-populations in the WM115 melanoma cell line. Biomaterials 2011 (PMID 21917310)
Tissue: Undefined
Condition: Melanoma

Marker genes (2):
- MS4A1 (membrane spanning 4-domains A1): reported as CD20; experiment (PMID 21917310)
- NGFR (nerve growth factor receptor): reported as CD271; experiment (PMID 21917310)
